Disease: hydroxykynureninuria
Species: Homo sapiens
Database: Rat Genome Database disease ontology annotations
Description: An amino acid metabolic disorder characterized by impaired tryptophan metabolism resulting in high urinary excretion of kynurenine, xanthurenic acid and 3-hydroxykynurenine that has material basis in homozygous or compound heterozygous mutation in the KYNU gene on chromosome 2q22.2.
Identifier: DOID:0112257
Synonyms: kynureninase deficiency; KYNURENINASE DEFICIENCY, PARTIAL; xanthurenic aciduria
Parent terms: is a autosomal recessive disease; is a amino acid metabolic disorder
Evidence codes: EXP inferred from experiment; IAGP association of genotype and phenotype

Genes annotated directly (1):
- KYNU (kynureninase): EXP from CTD PMID:17334708; IAGP from ClinVar; IAGP from OMIM; 2 more
